# focal segmental glomerulosclerosis

Organism: Mus musculus
Source: Rat Genome Database disease ontology annotations
Evidence codes: EXP inferred from experiment; IAGP association of genotype and phenotype; IDA direct assay; IEP expression pattern; IGI genetic interaction; IMP mutant phenotype; ISO sequence orthology

A clinicopathological syndrome or diagnostic term for a type of glomerular injury that has multiple causes, primary or secondary. Clinical features include PROTEINURIA, reduced GLOMERULAR FILTRATION RATE, and EDEMA. Kidney biopsy initially indicates focal segmental glomerular consolidation (hyalinosis) or scarring which can progress to globally sclerotic glomeruli leading to eventual KIDNEY FAILURE.

Genes annotated directly (101):
- Ace2 (angiotensin converting enzyme 2): ISO from CTD PMID:16723697
- Acta2 (actin alpha 2, smooth muscle, aorta): ISO from CTD PMID:20493835
- Actn4 (actinin alpha 4): ISO from CTD; ISO from ClinVar PMID:16251236 | susceptibility, ISO PMID:10700177
- Actr3 (ARP3 actin-related protein 3): ISO PMID:18064521; ISO PMID:27251563
- Agt (angiotensinogen): ISO from CTD PMID:19858406; ISO PMID:21357516
- Agtr1a (angiotensin II receptor, type 1a): ISO PMID:21357516
- Agtr2 (angiotensin II receptor, type 2): ISO PMID:21357516
- Angpt2 (angiopoietin 2): ISO PMID:16628643
- Anln (anillin, actin binding protein): ISO from CTD; ISO from ClinVar PMID:25741868
- Arhgap24 (Rho GTPase activating protein 24): ISO from ClinVar
- Bbs2 (Bardet-Biedl syndrome 2): ISO from ClinVar PMID:25741868
- Bbs7 (Bardet-Biedl syndrome 7): ISO from ClinVar PMID:25741868
- Bdkrb1 (bradykinin receptor, beta 1): IMP PMID:21412216
- C3 (complement component 3): ISO from ClinVar PMID:17634448
- Casp9 (caspase 9): treatment, ISO PMID:28245472
- Cat (catalase): IMP PMID:22443450
- Ccl11 (C-C motif chemokine ligand 11): treatment, IDA PMID:22427838
- Ccl3 (C-C motif chemokine ligand 3): ISO PMID:17684420
- Ccn2 (cellular communication network factor 2): ISO from CTD PMID:17121042
- Cd2ap (CD2-associated protein): ISO from CTD; ISO PMID:12764198; ISO from ClinVar PMID:18443213
- Cep120 (centrosomal protein 120): ISO from ClinVar PMID:25741868
- Cep290 (centrosomal protein 290): ISO from ClinVar PMID:25741868
- Cfb (complement factor B): IMP PMID:17522263; ISO from ClinVar PMID:25741868
- Cfh (complement component factor h): ISO from ClinVar PMID:16299065
- Cfi (complement component factor i): ISO from ClinVar PMID:18825487
- Col4a1 (collagen, type IV, alpha 1): ISO from CTD PMID:16191423
- Col4a4 (collagen, type IV, alpha 4): ISO from ClinVar PMID:12028435
- Col4a5 (collagen, type IV, alpha 5): ISO from ClinVar PMID:10561141
- Coq2 (coenzyme Q2 4-hydroxybenzoate polyprenyltransferase): ISO from ClinVar PMID:25741868
- Coq8b (coenzyme Q8B): ISO from ClinVar PMID:25741868
- Cplane1 (ciliogenesis and planar polarity effector 1): ISO from ClinVar PMID:22425360
- Crb2 (crumbs family member 2): ISO from CTD; ISO from ClinVar PMID:25557779
- Cubn (cubilin): ISO from ClinVar PMID:25741868
- Edn1 (endothelin 1): ISO from CTD PMID:16191423
- Eya1 (EYA transcriptional coactivator and phosphatase 1): ISO from ClinVar PMID:10991693
- Fat1 (FAT atypical cadherin 1): ISO from ClinVar PMID:25741868
- Fn1 (fibronectin 1): ISO from CTD PMID:16191423
- Gnaq (guanine nucleotide binding protein, alpha q polypeptide): ISO from CTD PMID:16267159
- Hadhb (hydroxyacyl-CoA dehydrogenase trifunctional multienzyme complex subunit beta): ISO from ClinVar PMID:25741868
- Havcr1 (hepatitis A virus cellular receptor 1): ISO from CTD PMID:19225054
- Hr (Hr, lysine demethylase and nuclear receptor corepressor): ISO PMID:21325752
- Hspb1 (heat shock protein family B (small) member 1): ISO PMID:21931298
- Il1b (interleukin 1 beta): IDA PMID:21412216
- Inf2 (inverted formin, FH2 and WH2 domain containing): ISO from CTD PMID:20023659; ISO from ClinVar PMID:20023659
- Inpp5e (inositol polyphosphate-5-phosphatase E): ISO from ClinVar PMID:25741868
- Itgb3 (integrin beta 3): IGI PMID:21804539
- Itgb4 (integrin beta 4): ISO from ClinVar PMID:25741868
- Jag1 (jagged 1): ISO from ClinVar PMID:16575836
- Lamb2 (laminin, beta 2): ISO from ClinVar PMID:20556798
- Lipc (lipase C, hepatic type): ISO PMID:14531811
- Lmx1b (LIM homeobox transcription factor 1 beta): ISO from ClinVar PMID:25741868
- Lpl (lipoprotein lipase): ISO PMID:14531811
- Med28 (mediator complex subunit 28): ISO from ClinVar PMID:25741868
- Mmp2 (matrix metallopeptidase 2): ISO PMID:19357873
- Mmp9 (matrix metallopeptidase 9): ISO PMID:19357873
- Mpv17 (MpV17 mitochondrial inner membrane protein): ISO from CTD PMID:18818194
- mt-Ty (tRNA tyrosine, mitochondrial): ISO from ClinVar PMID:31965079
- Myh10 (myosin, heavy polypeptide 10, non-muscle): ISO from CTD PMID:9678433
- Myh9 (myosin, heavy polypeptide 9, non-muscle): IMP PMID:21402784; ISO from CTD PMID:18794856; ISO from ClinVar PMID:19557653
- Myo1e (myosin IE): ISO from CTD
- Myo9a (myosin IXa): IAGP from MouseDO; ISO from ClinVar PMID:33412162
- Nos2 (nitric oxide synthase 2, inducible): ISO from CTD PMID:16191423
- Nphp1 (nephronophthisis 1 (juvenile) homolog (human)): ISO from ClinVar PMID:16199547
- Nphp4 (nephronophthisis 4 (juvenile) homolog (human)): ISO from ClinVar PMID:25741868
- Nphs1 (nephrosis 1, nephrin): ISO PMID:30900988 | disease progression, ISO PMID:21414970
- Nphs2 (nephrosis 2, podocin): ISO from ClinVar PMID:11805166; ISO from CTD PMID:15942677
- Nup93 (nucleoporin 93): ISO from ClinVar PMID:32581362
- Pax2 (paired box 2): ISO from CTD; ISO from ClinVar PMID:31001663
- Pcna (proliferating cell nuclear antigen): ISO from CTD PMID:17121042
- Pdss2 (prenyl (solanesyl) diphosphate synthase, subunit 2): ISO from ClinVar PMID:25741868
- Pias1 (protein inhibitor of activated STAT 1): ISO PMID:19350281
- Plce1 (phospholipase C, epsilon 1): ISO from ClinVar PMID:18975016
- Pmm2 (phosphomannomutase 2): ISO from ClinVar PMID:10386614
- Podxl (podocalyxin-like): ISO from ClinVar PMID:25741868
- Ppp3ca (protein phosphatase 3, catalytic subunit, alpha isoform): ISO PMID:26436650
- Ppp3cb (protein phosphatase 3, catalytic subunit, beta isoform): ISO PMID:26436650
- Rap1gap (Rap1 GTPase-activating protein): ISO PMID:24642466
- Reg1 (regenerating islet-derived 1): ISO from ClinVar PMID:25741868
- Ren2 (renin 2 tandem duplication of Ren1): EXP from CTD PMID:27428043
- Rpgrip1l (Rpgrip1-like): ISO from ClinVar PMID:19430481
- Scarb2 (scavenger receptor class B, member 2): ISO from ClinVar PMID:25088547
- Sdccag8 (serologically defined colon cancer antigen 8): ISO from ClinVar PMID:25741868
- Serpine1 (serine (or cysteine) peptidase inhibitor, clade E, member 1): ISO from CTD PMID:18682491 | treatment, ISO PMID:22303720
- Shh (sonic hedgehog signaling molecule): ISO PMID:24744439
- Slc26a3 (solute carrier family 26, member 3): ISO from ClinVar PMID:18847625
- Smarcal1 (SNF2 related chromatin remodeling ATPase like 1): ISO from ClinVar PMID:11799392
- Spp1 (secreted phosphoprotein 1): ISO from CTD PMID:9294829
- Stat3 (signal transducer and activator of transcription 3): ISO from ClinVar PMID:25741868
- Tctn2 (tectonic family member 2): ISO from ClinVar PMID:25741868
- Tgfb1 (transforming growth factor, beta 1): ISO from CTD PMID:16191423
- Tmem63c (transmembrane protein 63c): ISO PMID:30900988
- Tnf (tumor necrosis factor): IEP PMID:21221075
- Tnfrsf1a (tumor necrosis factor receptor superfamily, member 1a): IEP PMID:21221075
- Tnfrsf1b (tumor necrosis factor receptor superfamily, member 1b): IEP PMID:21221075
- Trim8 (tripartite motif-containing 8): ISO from ClinVar PMID:25741868
- Trpc6 (transient receptor potential cation channel, subfamily C, member 6): ISO PMID:15879175; ISO PMID:15924139; ISO from ClinVar PMID:25741868; 1 more | treatment, ISO PMID:21839714; ISO PMID:22980509; ISO PMID:23385000
- Umod (uromodulin): ISO from ClinVar PMID:25741868
- Vldlr (very low density lipoprotein receptor): ISO PMID:11786096
- Vwf (Von Willebrand factor): ISO PMID:22295953
- Wt1 (WT1 transcription factor): ISO from ClinVar PMID:10571943
- Zmpste24 (zinc metallopeptidase, STE24): ISO from CTD PMID:17152860

Genes annotated directly: IAGP from MouseDO (4):
- Cmas (cytidine monophospho-N-acetylneuraminic acid synthetase)
- Mir193a (microRNA 193a)
- Srgap1 (SLIT-ROBO Rho GTPase activating protein 1)
- Tnfaip2 (tumor necrosis factor, alpha-induced protein 2)

Further genes annotated to more specific terms (15):
- Nup205 (nucleoporin 205)
- Xpo5 (exportin 5)
- mt-Tl1 (tRNA leucine 1, mitochondrial)
- Sgpl1 (sphingosine phosphate lyase 1)
- Avil (advillin)
- Ddx41 (DEAD box helicase 41)
- Ace (angiotensin I converting enzyme)
- Pkd1 (polycystin 1, transient receptor potential channel interacting)
- Anxa5 (annexin A5)
- Dgke (diacylglycerol kinase, epsilon)
- Nup107 (nucleoporin 107)
- Apoe (apolipoprotein E)
- Pla2g7 (phospholipase A2, group VII (platelet-activating factor acetylhydrolase, plasma))
- Nr3c1 (nuclear receptor subfamily 3, group C, member 1)
- Ren1 (renin 1 structural)

Identifier: DOID:1312
Synonyms: FGS; focal glomerular sclerosis; Focal Glomerulosclerosis; Focal Sclerosing Glomerulonephritides; Focal Sclerosing Glomerulonephritis; FSGS
Parent terms: is a glomerulosclerosis
Child terms with annotated genes: nephrotic syndrome type 2 (21); focal segmental glomerulosclerosis 1 (29); focal segmental glomerulosclerosis 2 (1); focal segmental glomerulosclerosis 5 (1); focal segmental glomerulosclerosis 6 (1); focal segmental glomerulosclerosis 7 (3); focal segmental glomerulosclerosis 8 (1); focal segmental glomerulosclerosis 9 (2); focal segmental glomerulosclerosis 3 (1); Focal Segmental Glomerulosclerosis and Neurodevelopmental Syndrome (1); Salcedo Syndrome (1)
